microRNA set: LEO1
Species: Homo sapiens
Database: miEAA, TransmiR Transcription factors precursor

microRNAs (254):
hsa-let-7g, hsa-let-7i, hsa-mir-10393, hsa-mir-10394, hsa-mir-10396a, hsa-mir-10399, hsa-mir-103a-1, hsa-mir-103a-2, hsa-mir-106b, hsa-mir-107, hsa-mir-1184-1, hsa-mir-12127, hsa-mir-12130, hsa-mir-1224, hsa-mir-1234, hsa-mir-1238, hsa-mir-1244-1, hsa-mir-1248, hsa-mir-1252, hsa-mir-1255a, hsa-mir-1255b-2, hsa-mir-126, hsa-mir-128-2, hsa-mir-1281, hsa-mir-1291,
hsa-mir-1292, hsa-mir-1296, hsa-mir-1301, hsa-mir-1302-2, hsa-mir-1302-3, hsa-mir-1304, hsa-mir-141, hsa-mir-142, hsa-mir-1470, hsa-mir-150, hsa-mir-1537, hsa-mir-1539, hsa-mir-155, hsa-mir-15a, hsa-mir-15b, hsa-mir-16-1, hsa-mir-16-2, hsa-mir-17, hsa-mir-181a-2, hsa-mir-181b-2, hsa-mir-18a, hsa-mir-1908, hsa-mir-191, hsa-mir-19a, hsa-mir-19b-1,
hsa-mir-200c, hsa-mir-20a, hsa-mir-219a-1, hsa-mir-2355, hsa-mir-2467, hsa-mir-25, hsa-mir-26b, hsa-mir-301a, hsa-mir-3064, hsa-mir-30c-1, hsa-mir-30e, hsa-mir-3115, hsa-mir-3125, hsa-mir-3128, hsa-mir-3133, hsa-mir-3136, hsa-mir-3137, hsa-mir-3138, hsa-mir-3143, hsa-mir-3146, hsa-mir-3153, hsa-mir-3157, hsa-mir-3173, hsa-mir-3175, hsa-mir-3177,
hsa-mir-3178, hsa-mir-3187, hsa-mir-3188, hsa-mir-3190, hsa-mir-3191, hsa-mir-3193, hsa-mir-3198-2, hsa-mir-3202-1, hsa-mir-320e, hsa-mir-33a, hsa-mir-33b, hsa-mir-3605, hsa-mir-3609, hsa-mir-3610, hsa-mir-3613, hsa-mir-3620, hsa-mir-3648-2, hsa-mir-3652, hsa-mir-3655, hsa-mir-3657, hsa-mir-3658, hsa-mir-3661, hsa-mir-3666, hsa-mir-3677, hsa-mir-3678,
hsa-mir-3680-2, hsa-mir-378e, hsa-mir-378i, hsa-mir-3912, hsa-mir-3913-1, hsa-mir-3917, hsa-mir-422a, hsa-mir-425, hsa-mir-4263, hsa-mir-4296, hsa-mir-4321, hsa-mir-4420, hsa-mir-4440, hsa-mir-4441, hsa-mir-4442, hsa-mir-4444-1, hsa-mir-4449, hsa-mir-4466, hsa-mir-4469, hsa-mir-4476, hsa-mir-4477b, hsa-mir-4482, hsa-mir-4485, hsa-mir-4489, hsa-mir-4504,
hsa-mir-4505, hsa-mir-4512, hsa-mir-4519, hsa-mir-4522, hsa-mir-4530, hsa-mir-4540, hsa-mir-4638, hsa-mir-4647, hsa-mir-4658, hsa-mir-4659a, hsa-mir-4667, hsa-mir-4677, hsa-mir-4680, hsa-mir-4681, hsa-mir-4683, hsa-mir-4700, hsa-mir-4706, hsa-mir-4710, hsa-mir-4726, hsa-mir-4734, hsa-mir-4736, hsa-mir-4738, hsa-mir-4741, hsa-mir-4742, hsa-mir-4745,
hsa-mir-4747, hsa-mir-4751, hsa-mir-4754, hsa-mir-4755, hsa-mir-4761, hsa-mir-4767, hsa-mir-4771-2, hsa-mir-4779, hsa-mir-4785, hsa-mir-4794, hsa-mir-4797, hsa-mir-4804, hsa-mir-5047, hsa-mir-505, hsa-mir-5188, hsa-mir-5192, hsa-mir-5193, hsa-mir-548d-1, hsa-mir-548e, hsa-mir-548s, hsa-mir-558, hsa-mir-564, hsa-mir-5690, hsa-mir-5695, hsa-mir-5698,
hsa-mir-579, hsa-mir-586, hsa-mir-590, hsa-mir-591, hsa-mir-593, hsa-mir-607, hsa-mir-6079, hsa-mir-6125, hsa-mir-613, hsa-mir-616, hsa-mir-623, hsa-mir-624, hsa-mir-625, hsa-mir-627, hsa-mir-632, hsa-mir-636, hsa-mir-637, hsa-mir-643, hsa-mir-644a, hsa-mir-6501, hsa-mir-6505, hsa-mir-6511a-1, hsa-mir-6514, hsa-mir-6515, hsa-mir-6529,
hsa-mir-664b, hsa-mir-6719, hsa-mir-6728, hsa-mir-6738, hsa-mir-6739, hsa-mir-6747, hsa-mir-6748, hsa-mir-6758, hsa-mir-6762, hsa-mir-6764, hsa-mir-6766, hsa-mir-6768, hsa-mir-6770-1, hsa-mir-6775, hsa-mir-6777, hsa-mir-6782, hsa-mir-6797, hsa-mir-6805, hsa-mir-6807, hsa-mir-6831, hsa-mir-6832, hsa-mir-6834, hsa-mir-6835, hsa-mir-6839, hsa-mir-6849,
hsa-mir-6850, hsa-mir-6857, hsa-mir-6859-1, hsa-mir-6868, hsa-mir-6873, hsa-mir-6875, hsa-mir-6882, hsa-mir-6886, hsa-mir-6889, hsa-mir-7-1, hsa-mir-7-3, hsa-mir-7109, hsa-mir-7111, hsa-mir-760, hsa-mir-762, hsa-mir-7845, hsa-mir-7974, hsa-mir-8055, hsa-mir-8066, hsa-mir-8075, hsa-mir-9-2, hsa-mir-922, hsa-mir-92a-1, hsa-mir-93, hsa-mir-933,
hsa-mir-937, hsa-mir-939, hsa-mir-940, hsa-mir-942
